TG(20:4(5Z,8Z,11Z,14Z)/14:0/22:6(4Z,7Z,10Z,13Z,16Z,19Z))
Homo sapiens, Harmonizome dataset HMDB Metabolites of Enzymes

Link: http://www.hmdb.ca/metabolites/HMDB54021
Set type: metabolite
Association: protein-metabolite associations by manual literature curation
Measurement: association by literature curation

Genes (34):
- LIPE (lipase E, hormone sensitive type)
- APOA4 (apolipoprotein A4)
- LIPG (lipase G, endothelial type)
- SLC27A1 (solute carrier family 27 member 1)
- MOGAT3 (monoacylglycerol O-acyltransferase 3)
- MOGAT1 (monoacylglycerol O-acyltransferase 1)
- LIPF (lipase F, gastric type)
- CPT2 (carnitine palmitoyltransferase 2)
- CEL (carboxyl ester lipase)
- CPT1A (carnitine palmitoyltransferase 1A)
- CPT1B (carnitine palmitoyltransferase 1B)
- APOA5 (apolipoprotein A5)
- PLB1 (phospholipase B1)
- APOA1 (apolipoprotein A1)
- CES1 (carboxylesterase 1)
- LPL (lipoprotein lipase)
- MGLL (monoglyceride lipase)
- PNPLA3 (patatin like domain 3, 1-acylglycerol-3-phosphate O-acyltransferase)
- MTTP (microsomal triglyceride transfer protein)
- CD36 (CD36 molecule (CD36 blood group))
- LIPC (lipase C, hepatic type)
- APOC3 (apolipoprotein C3)
- MOGAT2 (monoacylglycerol O-acyltransferase 2)
- PNLIPRP2 (pancreatic lipase related protein 2 (gene/pseudogene))
- PNPLA4 (patatin like domain 4, phospholipase and triacylglycerol lipase)
- DGAT2 (diacylglycerol O-acyltransferase 2)
- LIPA (lipase A, lysosomal acid type)
- APOE (apolipoprotein E)
- P4HB (prolyl 4-hydroxylase subunit beta)
- CETP (cholesteryl ester transfer protein)
- PNLIPRP1 (pancreatic lipase related protein 1)
- APOB (apolipoprotein B)
- PNLIP (pancreatic lipase)
- DGAT1 (diacylglycerol O-acyltransferase 1)
